Organism: Homo sapiens
Source: ChEA3, GTEx co-expression library
Content: the 300 genes whose expression follows the factor's most closely across GTEx samples

Co-expressed genes (300):
ZNF134 ZNF549 ZIK1 ZNF530 ZNF256 ZNF551 ZNF17 VN1R1 ZNF547 REV1 GPATCH8 ZNF461 ZNF337 ZNF773 CLASP1 ZNF614 ZNF418 ZNF772 ZNF543 ABLIM1 LINC00562 ARMC8 PURB PAXIP1 ZNF382
ZNF112 TSTD2 ZNF629 ZNF566 ZNF45 RPAP2 KRABD5 ALS2 USP45 RBFOX2 POLR3F ZNF283 MTCL2 GTF3C4 ZNF235 ZNF416 TSPAN9 LRCH1 ZNF286B ZNF584 KCNJ12 SMG1 ZNF550 ZFP30 LINC00304
MTCL1 WDR82 ZNF671 ZNF77 ZNF154 ZNF776 GNPDA2 SHISA8 ZNF221 ZNF175 ICE1 ZNF419 GLMN PATJ KIAA1614 PPFIA4 RBAK STARD4-AS1 ZNF749 ASH1L ZNF521 EN2 TMEM266 ZNF155 ZNF132
CADPS2 SKOR1 WSCD2 ZFPM2 RTF1 MPP3 HERC1 PKD1 TUBA8 BARHL2 KLHL3 ETV1 NFX1 SRGAP2C TRMT61B TAS2R4 TMEM219 ZNF510 PCDHGC4 VWC2 MAB21L1 ZIC4 CNPY1 CHD7 GABRA6
PLEKHG5 MICAL2 ANKRD13C NEUROD1 ZNF347 RUNX1T1 NPTX1 ZNF502 FAT2 GRM4 CELF1 ZNF12 TIAM1 ZNF702P CACNA1A KCNK9 SLC35F4 RPRD2 UNCX ST8SIA5 XKR7 JMJD1C MCM3AP-AS1 TOP2B FGF9
NR2C1 TMC2 NUP133 ZIC3 ZNF519 FAM133B ZIC2 ZNF223 ZNF420 ZNF585A NCR3LG1 C20orf204 DGKG AKAIN1 USP22 SKI TUBGCP4 TRMT9B ZNF287 ZNF441 CBLN1 SHPRH TSPAN18 SHF MIR4458HG
ADAM20P1 RBFOX3 NREP DAB2IP RMND5A PRR35 CBLN3 ERC1 ZIC5 CDH15 FBXO11 SYT2 CHD8 OBI1 KCNC1 CRTAM SRRM3 ZNF527 MMP24 HECTD4 MDGA1 SPHKAP TLX3 PCDHGA6 BDP1
CCDC175 VSX1 ZNF30 MIR124-1HG ZNF197 ZBTB46 LINC01128 SLC24A5 NRXN3 STRC ZP2 RC3H2 TMEM145 NBEA CDC23 SRRM4 BARHL1 LINC02010 KRR1 ZIC1 MCF2L PGBD1 ZNF528 TLE2 URGCP
FOXN3 GLCE CLMN TRAPPC2B FZD7 HERC3 VPS45 PLEKHD1 NRG2 SART3 GABRD PSENEN MRS2 ZNF354C ZNF567 GACAT2 PRRC2B RAB9B GRIN2C DOP1A LINC02054 CCDC85C TRIM67 TFAP2E FGF3
STXBP5L ZNF225 PDK2 ZNF484 CAMKK2 ZNF542P CAMK2D GRM1 RNF150 CLK4 ZNF224 CNTN6 LNPEP KRTCAP2 CAMK4 ZNF554 ZNG1B TNFRSF25 MBD5 ATRX PLCB4 ZNF317 ZNF286A ZNF491 SKIC3
POLR3A CCNJ POLR2B MTX3 PTCHD1 MYT1 CECR2 MAP4K3 ADAM11 TRAPPC11 USP24 ANK3 PMS2 RALGAPB CCDC144BP PDE6C SPIN3 SLC8A2 NKAIN1 OTX2 FOXJ2 TAF10 PPIP5K1 SETD6 ZNF211
GDNF-AS1 ZNF790 GPALPP1 NPIPA2 ZBTB18 KLHL18 SLC38A1 GRIK2 GPR108 ZNF41 SCN2A UBE4B BIVM USP48 ATG3 RPP14 SRGAP2B TMEM178A CHN2 TCERG1 OIP5-AS1 ADAM22 ENO2 DHDDS KDM4C

Transcription factor: ZNF304 (zinc finger protein 304)
